Organism: Rattus norvegicus
Source: miEAA, GO Annotations indirect mature

microRNAs (3):
rno-miR-1-3p rno-miR-30c-5p rno-miR-30e-5p

microRNA set: regulation of sodium ion transport (GO:0002028)
